negative regulation of cilium assembly
Rattus norvegicus, Gene Ontology annotations

Any process that stops, prevents or reduces the frequency, rate or extent of cilium assembly.

Identifier: GO:1902018
Synonyms: down regulation of ciliogenesis; down regulation of cilium assembly; down-regulation of ciliogenesis; down-regulation of cilium assembly; downregulation of ciliogenesis; downregulation of cilium assembly
Parent terms: is a negative regulation of plasma membrane bounded cell projection assembly; is a regulation of cilium assembly; is a negative regulation of organelle assembly
Regulates: negatively regulates cilium assembly
Child terms with annotated genes: negative regulation of non-motile cilium assembly (3); negative regulation of motile cilium assembly (2)
Aspect: biological process
Evidence codes: IBA biological aspect of ancestor; IEA electronic annotation; ISO sequence orthology; ISS sequence or structural similarity

Genes annotated directly (4):
- Gdi2 (GDP dissociation inhibitor 2): involved in, ISS; IEA; ISO
- Tesk1 (testis associated actin remodelling kinase 1): involved in, ISS; IEA; ISO
- Lpar1 (lysophosphatidic acid receptor 1): involved in, ISS; IEA; ISO
- Cep97 (centrosomal protein 97): involved in, IBA; IEA; ISO

Genes annotated directly: involved in, ISS; ISO (7):
Akt1, Cdk10, Lima1, Limk2, Luzp1, Wdr44, Yap1

Genes annotated directly: involved in, ISO (5):
- Ccp110 (centriolar coiled-coil protein 110)
- Tbc1d7 (TBC1 domain family, member 7)
- Tchp (trichoplein, keratin filament binding)
- Marchf7 (membrane associated ring-CH-type finger 7)
- Trim32 (tripartite motif-containing 32)

Genes annotated directly: involved in, IEA; ISO (6):
Kif24, Tbc1d30, Cep128, Odf2l, Evi5l, Mphosph9

Further genes annotated to more specific terms (5):
- Dnm2 (dynamin 2)
- Katnip (katanin interacting protein)
- Mak (male germ cell-associated kinase)
- Map4 (microtubule-associated protein 4)
- Rab10 (RAB10, member RAS oncogene family)
